Organism: Drosophila melanogaster
Source: Alliance of Genome Resources disease annotations
Evidence codes: IEA electronic annotation

Associated genes (3):
- Atf-2 (Activating transcription factor-2): marker via orthology, IEA based on Atf2 (Rno)
- ND-13B (NADH dehydrogenase (ubiquinone) 13 kDa B subunit): marker via orthology, IEA based on Ndufa5 (Rno)
- Ret (Ret oncogene): marker via orthology, IEA based on Ret (Rno)

Further genes annotated to more specific terms (10):
p53, Cyp1, Cdk5alpha, betaTub56D, betaTub97EF, betaTub85D, betaTub60D, CG8916, CG7768, Cdk5

Disease: facial nerve disease
A cranial nerve disease that is located in the facial nerve (seventh cranial nerve.
Identifier: DOID:1756
Synonyms: acquired facial neuropathy; cranial nerve VII diseases; cranial nerve VII disorders; Facial Myokymia; Facial Myokymias; facial nerve diseases
Parent terms: is a mouth disease; is a cranial nerve disease
Child terms with annotated genes: facial neuralgia (4); facial paralysis (6)
